# acute flaccid myelitis

Organism: Homo sapiens
Source: DisGeNET, all sources
Class: Disease or Syndrome

Score below 0.1, mostly text-mined (7):
AFM, ACTB, AFP, AQP4, MOG, POU2F3, SETD3

UMLS: C4290000
